# normal ATPase activity

Organism: Schizosaccharomyces pombe
Source: PomBase single-locus phenotype annotations

A molecular function phenotype in which the observed rate of an ATPase activity is normal (i.e. indistinguishable from wild type).

Genes whose perturbation gives this phenotype (6):
- asp1 (inositol hexakisphosphate kinase/inositol pyrophosphate synthase): asp1(1-385) (partial_amino_acid_deletion, Overexpression, Enzyme assay data) PMID:35536002
- mdn1 (midasin): mdn1-F1093L (amino_acid_mutation, Not assayed or wild type, Enzyme assay data) PMID:27667686
- pct1 (RNA 5'-triphosphatase): pct1-Ndelta40 (partial_amino_acid_deletion, Not assayed or wild type, Enzyme assay data) PMID:12788946
- pfh1 (DNA repair and recombination protein): pfh1-L430V (amino_acid_mutation, Not assayed or wild type, Enzyme assay data) PMID:30053106
- prp16 (ATP-dependent RNA helicase Prp16): prp16-F528S (amino_acid_mutation, Not assayed or wild type, Enzyme assay data) PMID:30810475
- rlc1 (myosin II regulatory light chain Rlc1): rlc1-DD (amino_acid_mutation, Not assayed or wild type, Enzyme assay data) PMID:19570908; rlc1-SA (amino_acid_mutation, Not assayed or wild type, Enzyme assay data) PMID:19570908

Identifier: FYPO:0004300
Parent terms: is a normal catalytic activity
